Organism: Caenorhabditis elegans
Source: WormEnrichr library GO Biological Process GeneRIF
Set type: genes linked to the term through PubMed papers that mention both

Genes (10):
- apg-1 (AP-1 complex subunit gamma)
- ced-9 (Apoptosis regulator ced-9)
- cgt-1 (Ceramide glucosyltransferase 1)
- cgt-2 (Ceramide glucosyltransferase 2)
- cgt-3 (Ceramide glucosyltransferase 3)
- hyl-2 (Ceramide synthase hyl-2)
- manf-1 (Mesencephalic astrocyte-derived neurotrophic factor homolog)
- sphk-1 (Sphingosine kinase 1)
- tat-1 (Phospholipid-transporting ATPase tat-1)
- tat-2 (Phospholipid-transporting ATPase)

Set: sphingolipid biosynthetic process (GO:0030148)
